Organism: Rattus norvegicus
Source: Gene Ontology annotations
Aspect: biological process
Further genes annotated only to more specific terms: 535
Evidence codes: IBA biological aspect of ancestor; IDA direct assay; IEA electronic annotation; IEP expression pattern; IMP mutant phenotype; ISO sequence orthology; ISS sequence or structural similarity

Genes annotated directly (54):
- Acan (aggrecan): involved in, IEP PMID:19968598
- Akt1 (AKT serine/threonine kinase 1): acts upstream of or within, ISO | involved in, ISO
- Angpt2 (angiopoietin 2): involved in, IEP PMID:16176970
- Apoe (apolipoprotein E): involved in, IEP PMID:19713443; IEP PMID:20535563
- Bglap (bone gamma-carboxyglutamate protein): involved in, IEP PMID:19903460
- Bysl (bystin-like): involved in, IEP PMID:15305856
- Cat (catalase): involved in, IEP PMID:21276205
- Cib1 (calcium and integrin binding 1): involved in, ISS; IBA; ISO
- Cited2 (Cbp/p300 interacting transactivator with ED-rich tail 2): involved in, IEP PMID:19013137
- Clu (clusterin): involved in, IEP PMID:16038898
- Ddc (dopa decarboxylase): involved in, IEP PMID:17306206
- Egfr (epidermal growth factor receptor): acts upstream of or within, ISO | involved in, IEP PMID:3495539
- Egr1 (early growth response 1): involved in, IEP PMID:21489990
- Egr4 (early growth response 4): involved in, IEP PMID:2072895
- Ehd4 (EH-domain containing 4): involved in, IDA PMID:12011113
- Fez1 (fasciculation and elongation protein zeta 1): involved in, IEP PMID:17669366
- Fst (follistatin): involved in, IEP PMID:23567549
- Fyn (FYN proto-oncogene, Src family tyrosine kinase): involved in, IEP PMID:11236902
- Fzd1 (frizzled class receptor 1): involved in, IEP PMID:1334084; IEA
- Fzd2 (frizzled class receptor 2): involved in, IEP PMID:1334084; IEA
- Gria1 (glutamate ionotropic receptor AMPA type subunit 1): involved in, IEP PMID:19958814
- Grin2a (glutamate ionotropic receptor NMDA type subunit 2A): involved in, IEP PMID:19958814
- Grin2b (glutamate ionotropic receptor NMDA type subunit 2B): involved in, IEP PMID:19958814
- Hap1 (huntingtin-associated protein 1): involved in, IEP PMID:10924259
- Htr3a (5-hydroxytryptamine receptor 3A): involved in, IEP PMID:10854267
- Htr3b (5-hydroxytryptamine receptor 3B): involved in, IEP PMID:10854267
- Ibsp (integrin-binding sialoprotein): acts upstream of or within, ISO | involved in, ISS
- Lrp2 (LDL receptor related protein 2): involved in, IMP (occurs in choroid plexus epithelial cell) PMID:16306401
- Lrp8 (LDL receptor related protein 8): involved in, IEP PMID:8626535
- Map1b (microtubule-associated protein 1B): involved in, IEP PMID:9473667
- Map2k5 (mitogen activated protein kinase kinase 5): involved in, IMP (has input UniProtKB:P15692) PMID:20551324
- Mapk9 (mitogen-activated protein kinase 9): involved in, IEP PMID:17568197
- Mdm2 (MDM2 proto-oncogene): involved in, IEP PMID:16091747
- Mef2c (myocyte enhancer factor 2C): involved in, IDA PMID:19654000
- Met (MET proto-oncogene, receptor tyrosine kinase): involved in, IEP PMID:7526865
- Myocd (myocardin): involved in, IEP PMID:20621093
- Nkx2-5 (NK2 homeobox 5): involved in, IEP PMID:19395679
- Nos3 (nitric oxide synthase 3): involved in, IEP PMID:18023142
- Ntrk1 (neurotrophic receptor tyrosine kinase 1): acts upstream of or within, IDA PMID:19029245
- Oprd1 (opioid receptor, delta 1): involved in, IEP PMID:7562535
- Pfn1 (profilin 1): involved in, IEP PMID:10703666
- Pnmt (phenylethanolamine-N-methyltransferase): involved in, IEP PMID:16926281
- Ppp2r5b (protein phosphatase 2, regulatory subunit B', beta): acts upstream of or within, IDA PMID:19029245
- Prdm4 (PR/SET domain 4): involved in, IEP PMID:10485890
- Prmt5 (protein arginine methyltransferase 5): involved in, IMP PMID:21917714
- Serpine1 (serpin family E member 1): involved in, IEP PMID:17474984
- Sphk1 (sphingosine kinase 1): involved in, IEP PMID:16135093; IBA
- Srd5a1 (steroid 5 alpha-reductase 1): involved in, IEP PMID:15249139
- Tgif1 (TGFB-induced factor homeobox 1): involved in, IEP PMID:15153551; IEP PMID:18441095
- Th (tyrosine hydroxylase): involved in, IEP PMID:17306206
- Thbs1 (thrombospondin 1): involved in, IEP PMID:15831915
- Tnfrsf1b (TNF receptor superfamily member 1B): involved in, IEP PMID:20715153
- Trpv1 (transient receptor potential cation channel, subfamily V, member 1): involved in, IEP PMID:17217411
- Twist1 (twist family bHLH transcription factor 1): involved in, IEP PMID:19893041

Genes annotated directly: involved in, ISO (9):
Bmpr1b Emd Mapk7 Nos1 Pdgfb Plk5 Slc4a7 Twf2 Uri1

Genes annotated directly: involved in, IEA (4):
Fgfr1, Crkl, Fzd7, Dusp22

Genes annotated directly: involved in, IEA; ISO (5):
- Cpne3 (copine 3)
- Creb1 (cAMP responsive element binding protein 1)
- Htra2 (HtrA serine peptidase 2)
- Klf4 (KLF transcription factor 4)
- Ripk1 (receptor interacting serine/threonine kinase 1)

Genes annotated directly: acts upstream of or within, ISO (19):
Bmp2 Bmp4 Dtymk Gas6 Insr Mir103a1 Mir103a2 Mir138-1 Mir138-2 Mir181d Mir219-2 Mir219a1 Mir26b Msx2 Myog Pax9 Sparc Tgfb1 Tgfb3

Genes annotated directly: involved in, IBA (10):
Tgfbr2 Bmpr1a Tgfbr1 Acvr1b Acvr1c Acvr2b Amhr2 Acvrl1 Acvr1 Acvr2a

Genes annotated directly: involved in, ISS; ISO (6):
- Ctnnb1 (catenin beta 1)
- Erbb2 (erb-b2 receptor tyrosine kinase 2)
- Rps6kb1 (ribosomal protein S6 kinase B1)
- Shc1 (SHC adaptor protein 1)
- Stat5b (signal transducer and activator of transcription 5B)
- Rack1 (receptor for activated C kinase 1)

GO term: cellular response to growth factor stimulus
Any process that results in a change in state or activity of a cell (in terms of movement, secretion, enzyme production, gene expression, etc.) as a result of a growth factor stimulus.
Identifier: GO:0071363
Parent terms: is a response to growth factor; is a cellular response to endogenous stimulus
Child terms with annotated genes: cellular response to hepatocyte growth factor stimulus (19); cellular response to vascular endothelial growth factor stimulus (52); cellular response to platelet-derived growth factor stimulus (53); neurotrophin signaling pathway (28); cellular response to fibroblast growth factor stimulus (93); cellular response to epidermal growth factor stimulus (59); cellular response to transforming growth factor beta stimulus (197); cellular response to BMP stimulus (111); cellular response to nerve growth factor stimulus (97); cellular response to glial cell derived neurotrophic factor (3)
